Organism: Homo sapiens
Source: Harmonizome dataset TargetScan Predicted Nonconserved microRNA Targets
Set type: microRNA
Association: target gene-microRNA associations predicted using nonconserved miRNA seed sequences
Measurement: association by computational motif search

Genes (44):
RASGRF1 SKA3 CPM VPS13D MUCL3 LGALS3BP ARMC5 GRB10 TMEM127 AQP3 USP4 MMP15 CCNF ACAD8 STIMATE PSME3 DLL4 KSR2 CARD14 PIP5K1A SIN3A PPFIA2 SLC7A8 DCLK2 FGF11
USP20 HHIPL1 STARD3 LINC02872 CACHD1 TOMM40 BMERB1 ADD1 DLX2 DEPTOR RAI1 SBK1 CLIC6 BRCA1 LOC401052 ZNF580 ABCF2 GYPB CKAP4

Gene list: hsa-miR-671-3p
Link: http://www.targetscan.org/cgi-bin/targetscan/vert_70/targetscan.cgi?mirg=hsa-miR-671-3p
